PD090007
Homo sapiens, Probes & Drugs

Targets (4):
- CHRNA3 (cholinergic receptor nicotinic alpha 3 subunit): cellular pActivity 5.16
- CHRNA4 (cholinergic receptor nicotinic alpha 4 subunit): biochemical pActivity 7.68; cellular pActivity 5.6
- CHRNB2 (cholinergic receptor nicotinic beta 2 subunit): biochemical pActivity 7.68; cellular pActivity 5.6
- CHRNB4 (cholinergic receptor nicotinic beta 4 subunit): cellular pActivity 5.16
